Disease: progressive familial heart block type IA
Species: Homo sapiens
Database: Alliance of Genome Resources disease annotations
Description: A progressive familial heart block characterized by autosomal dominant inheritance of cardiac bundle branch disorder that may progress to complete heart block that has material basis in mutation in the SCN5A gene on chromosome 3p21.
Identifier: DOID:0111074
Synonyms: PCCD; PFHB1A; PFHBIA; PROGRESSIVE FAMILIAL HEART BLOCK, TYPE 1A
Parent terms: is a autosomal dominant disease; is a Bundle-Branch Block; is a Progressive Familial Heart Block Type I
Evidence codes: IAGP association of genotype and phenotype; IEA electronic annotation

Associated genes (1):
- SCN5A (sodium voltage-gated channel alpha subunit 5): implicated via orthology, IEA based on Scn5a (Mmu) | implicated, IAGP
